# Accupril

Organism: Homo sapiens
Source: DSigDB
Evidence: text mining of abstracts

Genes named with it (1):
- ACE (angiotensin I converting enzyme): PMID 21757458, 24250503, 22803141, 20102890, 23952255, 21982660
